SNRPD2
Homo sapiens, Enrichr library huMAP

Set type: proteins that physically interact with the named protein or belong to its complex
Resource: http://proteincomplexes.org/

Genes (43):
CD2BP2, CDC73, CDK12, CHD4, DDX17, DDX23, DDX3X, DDX5, DHX15, DHX9, EFTUD2, EIF2S2, HNRNPM, IK, KPNB1, LOC102724594, MSH6, PRPF19, PRPF31, PRPF40A, PRPF6, PRPF8, PSIP1, RAN, SART1,
SF3A1, SF3A2, SF3A3, SF3B2, SMU1, SNRPB2, SNRPD1, SNRPE, SNRPF, SRRT, SRSF11, SRSF5, SSRP1, TCERG1, THOC2, U2SURP, USP39, WBP11
